# GOBP_REGULATION_OF_ATP_DEPENDENT_ACTIVITY

Organism: Homo sapiens
Source: MSigDB 2026.2.Hs, GO biological process

regulation of ATP-dependent activity

Members (32):
AHSA1, ATP2A1, CASC3, CHTOP, DNAJB11, DNAJB2, DNAJC24, DNAJC9, FGF10, GABARAPL2, HNRNPU, OXA1L, PAM16, PLN, PLSCR1, RGN, SETMAR, SLN, SSBP1, STRIT1, TLR9, TNNC1, TNNI3, TNNT2, TNNT3,
TOR1AIP1, TOR1AIP2, TP53, TPM2, TSC1, UBLCP1, VCPKMT

Exact source: GO:0043462
